homologous chromosome pairing at meiosis (GO:0007129)
Homo sapiens, miEAA, GO Annotations indirect mature

microRNAs (67):
hsa-let-7b-5p, hsa-miR-122-5p, hsa-miR-124-3p, hsa-miR-1247-3p, hsa-miR-125a-5p, hsa-miR-125b-5p, hsa-miR-128-3p, hsa-miR-139-3p, hsa-miR-1827, hsa-miR-185-5p, hsa-miR-192-5p, hsa-miR-193b-3p, hsa-miR-215-5p, hsa-miR-216a-3p, hsa-miR-221-5p, hsa-miR-25-5p, hsa-miR-3150b-3p, hsa-miR-3154, hsa-miR-3179, hsa-miR-331-3p, hsa-miR-335-5p, hsa-miR-34a-5p, hsa-miR-34c-3p, hsa-miR-3681-3p, hsa-miR-4306,
hsa-miR-4311, hsa-miR-4327, hsa-miR-4433a-3p, hsa-miR-4534, hsa-miR-4537, hsa-miR-455-3p, hsa-miR-4644, hsa-miR-4668-5p, hsa-miR-4722-5p, hsa-miR-4768-3p, hsa-miR-4784, hsa-miR-4786-5p, hsa-miR-4793-5p, hsa-miR-4794, hsa-miR-484, hsa-miR-505-3p, hsa-miR-5186, hsa-miR-5584-5p, hsa-miR-6124, hsa-miR-618, hsa-miR-6499-3p, hsa-miR-6502-3p, hsa-miR-6516-5p, hsa-miR-664a-5p, hsa-miR-6758-5p,
hsa-miR-6770-5p, hsa-miR-6808-5p, hsa-miR-6825-5p, hsa-miR-6856-5p, hsa-miR-6870-3p, hsa-miR-6873-5p, hsa-miR-6888-5p, hsa-miR-6893-5p, hsa-miR-7-5p, hsa-miR-7106-5p, hsa-miR-759, hsa-miR-765, hsa-miR-769-5p, hsa-miR-8073, hsa-miR-8082, hsa-miR-940, hsa-miR-96-5p
